GO term: lithocholic acid binding
Species: Bos taurus
Database: Gene Ontology annotations
Description: Binding to lithocholic acid.
Identifier: GO:1902121
Synonyms: LCA binding
Parent terms: is a steroid binding; is a bile acid binding
Aspect: molecular function
Evidence codes: IEA electronic annotation

Genes annotated directly (1):
- TULP3 (TUB like protein 3): enables, IEA
